# smallpox

Organism: Xenopus tropicalis
Source: Alliance of Genome Resources disease annotations
Evidence codes: IEA electronic annotation

A viral infectious disease that results in infection located in skin, has material basis in Variola virus (Orthopoxvirus variola), which is transmitted by droplets from oral, nasal or pharyngeal mucosa, transmitted by contact with the body fluids, or transmitted by fomites. The infection results in formation of lesions, first on the face, hands and forearms and later on the trunk.

Associated genes (2):
- mthfr (methylenetetrahydrofolate reductase (NAD(P)H)): implicated via orthology, IEA based on MTHFR (Hsa)
- irf1 (interferon regulatory factor 1): implicated via orthology, IEA based on IRF1 (Hsa)

Identifier: DOID:8736
Synonyms: variola; variolas
Parent terms: is a milker's nodule; is a Viral Skin Diseases
